# rDNA heterochromatin formation

Organism: Xenopus laevis
Source: Gene Ontology annotations
Aspect: biological process
Evidence codes: IEA electronic annotation; ISS sequence or structural similarity

The formation of heterochromatin at ribosomal DNA, characterized by the modified histone H3K9me3.

Genes annotated directly (3):
- baz2a.L (bromodomain adjacent to zinc finger domain 2A L homeolog): acts upstream of or within, ISS
- bend3.S (BEN domain containing 3 S homeolog): acts upstream of or within, IEA
- bend3.L (BEN domain containing 3 L homeolog): acts upstream of or within, IEA

Identifier: GO:0000183
Synonyms: rDNA heterochromatin assembly
Parent terms: is a facultative heterochromatin formation; part of nucleolar chromatin organization
